Gene set: TG(20:3n6/20:1(11Z)/20:4(5Z,8Z,11Z,14Z))
Species: Homo sapiens
Database: Harmonizome dataset HMDB Metabolites of Enzymes
Link: http://www.hmdb.ca/metabolites/HMDB53786
Set type: metabolite
Association: protein-metabolite associations by manual literature curation
Measurement: association by literature curation

Genes (34):
APOA1, APOA4, APOA5, APOB, APOC3, APOE, CD36, CEL, CES1, CETP, CPT1A, CPT1B, CPT2, DGAT1, DGAT2, LIPA, LIPC, LIPE, LIPF, LIPG, LPL, MGLL, MOGAT1, MOGAT2, MOGAT3,
MTTP, P4HB, PLB1, PNLIP, PNLIPRP1, PNLIPRP2, PNPLA3, PNPLA4, SLC27A1
